GO term: establishment of protein-containing complex localization to telomere
Species: Rattus norvegicus
Database: Gene Ontology annotations
Description: The directed movement of a protein-containing macromolecular complex to a specific location in the telomeric region of a chromosome.
Identifier: GO:0097695
Synonyms: establishment of macromolecular complex localisation to telomere
Parent terms: is a establishment of localization; part of macromolecule localization
Aspect: biological process
Evidence codes: ISO sequence orthology

Genes annotated directly (1):
- Atm (ATM serine/threonine kinase): involved in, ISO
